Organism: Saccharomyces cerevisiae S288C
Source: Alliance of Genome Resources disease annotations
Evidence codes: IEA electronic annotation

Associated genes (1):
- PCM1 (phosphoacetylglucosamine mutase PCM1): implicated via orthology, IEA based on PGM3 (Hsa)

Disease: immunodeficiency 23
A combined T cell and B cells immunodeficiency characterized by marked atopy and autoimmunity caused by increased T(H)2 and T(H)17 cytokine production by CD4(+) T cells, T-cell lymphopenia, reduced memory B-cell numbers, recurrent respiratory and skin infections beginning in early childhood, increased serum IgE, and variable developmental delay or intellectual impairment that has material basis in homozygous or compound heterozygous mutation in the PGM3 gene on chromosome 6q14.1.
Identifier: DOID:0111953
Synonyms: CID due to PGM3 deficiency; combined immunodeficiency due to PGM3 deficiency; IMD23; Immunodeficiency-Vasculitis-Myoclonus Syndrome; immunodeficiency with hyper IgE and cognitive impairment; IVMS
Parent terms: is a autosomal recessive disease; is a combined T cell and B cell immunodeficiency
